Organism: Mus musculus (genes given as human orthologs)
Source: Harmonizome dataset MPO Gene-Phenotype Associations
Set type: phenotype
Association: gene-phenotype associations from phenotyping studies of knockout mice
Measurement: association by various assays depending on phenotype

Genes (14):
ASIP, ESR1, GDF15, GHR, GPR12, IL1R1, KDM3A, NOS3, NPY1R, NPY5R, NPY6RP, POMC, SLC30A5, WRN

Gene list: increased retroperitoneal fat pad weight
greater than average weight of the encapsulated adipose tissue found on the dorsal side of the peritoneum (Mammalian Phenotype Ontology, MP_0009304)
Link: http://www.informatics.jax.org/searches/Phat.cgi?id=MP:0009304
